Gene set: Thin Dermal Layer MP:0001244
Species: Mus musculus
Database: Enrichr library MGI Mammalian Phenotype Level 4 2024
Set type: genes associated with a phenotype
Resource: http://www.informatics.jax.org/

Genes (21):
Ltbp4, Zdhhc13, Col5a1, Bub1b, Scg5, Pnn, Cbs, Edaradd, Dcn, Raf1, Cyp7a1, Twist2, Bgn, Efemp2, Rgn, Lmna, Dpt, Fgfr2, ZNF469, Trp53, Col5a2
